PMC4385444 F1
Homo sapiens, Enrichr library PFOCR Pathways 2023

Study: PMC4385444
Set type: genes read from a pathway figure of a published paper
Resource: https://pfocr.wikipathways.org/

Genes (13):
- AMOT (angiomotin)
- LATS1 (large tumor suppressor kinase 1)
- LATS2 (large tumor suppressor kinase 2)
- MST1 (macrophage stimulating 1)
- NF2 (NF2, moesin-ezrin-radixin like (MERLIN) tumor suppressor)
- PTPN14 (protein tyrosine phosphatase non-receptor type 14)
- SAV1 (salvador family WW domain containing protein 1)
- TAFAZZIN (tafazzin, phospholipid-lysophospholipid transacylase)
- TEAD1 (TEA domain transcription factor 1)
- TEAD2 (TEA domain transcription factor 2)
- TEAD3 (TEA domain transcription factor 3)
- TEAD4 (TEA domain transcription factor 4)
- VGLL4 (vestigial like family member 4)
